Set: Human Inh L1-6 SST NPY
Species: Homo sapiens
Database: Enrichr library Allen Brain Atlas 10x scRNA 2021
Set type: marker genes of a cell type
Resource: https://portal.brain-map.org/

Up-regulated or higher (178):
LOC102724668, PWRN3, GRB10, MXRA7, ZNRF1, FADS2, LYPLAL1, PHPT1, LOC645544, LOC105373738, LIMS1, CTPS1, CREB3L2, MCUB, SARM1, SQLE, GFPT1, NBPF3, SLC16A14, TM2D3, C1QTNF3-AMACR, WNK3, ATP6AP1, RABAC1, WDFY2,
HMGCS1, PHC1, OVCH1, PRP4K, PIK3CD, LOC105377632, HDHD3, OSBPL11, DNAJC10, HNRNPR, LDAH, RPS19, LOC105372079, EEF2, RBP4, ZNF793, LOC101929163, LSS, LINC00674, LOC101928818, PODXL2, CRYBG3, WDR59, MAGOH, PVR,
SUCO, DMKN, ZNF736, FADS1, ANXA8, ZNF197, NBPF1, RPL13AP5, TMEM170A, SP3, PPP2R5A, CRHBP, ERICH3, ARK2C, PXK, MARCHF8, ADCY5, TRIM24, DGKH, PPP2R3A, KLF5, NPY, CD59, HACD1, FNDC3B,
DNAJB9, RIMKLB, ZNF512, GPR176, CLTCL1, PRMT2, EXOSC7, EPDR1, MYL6, MARCHF4, JAG2, MPPED2, GRK5, ZNF140, AHR, FAM117B, ZNF708, FBXL13, ZNF10, CERS5, LOC101927027, LOC105371031, SLC16A10, MATN2, POLA1,
THSD4, LOC101928462, SYT13, SNHG29, ADCY3, NUCB2, NNAT, RPL13, STAT5B, TMEM91, SYT4, MSMO1, PPP4R1, GTF2F2, CYGB, SVIL, GLT1D1, BEND7, PAQR7, COCH, WDFY1, TMEM168, TFB1M, TMBIM4, STARD4,
ANKRD36BP2, PPM1F, PEX14, CPNE5, RPLP1, NENF, HTR7, RBL1, SRGAP1, GXYLT1, LOC400464, LRP8, WDR41, ANKAR, PTPRN, NPY2R, CFLAR, ARHGAP33, LOC100130459, GRB2, TSTD3P, FAM85A, RPN2, HELB, NAP1L4,
NOS1, ECI2, LOC101930091, ZFAND4, TMEM9, RFK, FANCL, RNF152, FLNB, ACLY, CDHR1, LOC105370027, CASC15, WDR6, RPLP0, TACC2, ZNF678, SH3GLB1, NHLRC3, RPL23A, TAF3, FAM66C, SELENOI, HERPUD2, EMC7,
SPINT2, PHF24, ZNF569

Down-regulated or lower (42):
ADCY2, ASIC2, BRINP1, CAMK1D, CDH2, CKB, FAR2, FLRT2, GABBR2, GABRG3, GAD1, GALNT17, GPM6B, GRK3, GRM5, KCNJ3, KCNT2, LOC728730, LRRC8B, MAST4, MCTP1, MGAT4C, MIR124-2HG, MIR9-2HG, NCALD,
NR2F1-AS1, OSBPL1A, PHTF2, PLCL2, PPM1L, PTPRJ, QTMAN, SH3RF3, SNTG1, SOX5, STRBP, STXBP5-AS1, TAFA2, TMEM178A, TRMT9B, WDSUB1, ZNF385B
